microRNA set: GO0048665 neuron fate specification
Species: Homo sapiens
Database: miEAA, miRWalk GO mature

microRNAs (8):
- hsa-let-7a-5p
- hsa-let-7d-5p
- hsa-miR-192-5p
- hsa-miR-215-5p
- hsa-miR-26b-5p
- hsa-miR-30b-5p
- hsa-miR-335-5p
- hsa-miR-9-5p
